chloride channel regulator activity
Rattus norvegicus, Gene Ontology annotations

Binds to and modulates the activity of a chloride channel.

Identifier: GO:0017081
Parent terms: is a ion channel regulator activity
Child terms with annotated genes: chloride channel inhibitor activity (2)
Aspect: molecular function
Evidence codes: IBA biological aspect of ancestor; IEA electronic annotation; IMP mutant phenotype; ISO sequence orthology; ISS sequence or structural similarity

Genes annotated directly (4):
- Nherf1 (NHERF family PDZ scaffold protein 1): enables, ISS; ISO
- Clcn2 (chloride voltage-gated channel 2): enables, IEA; ISO
- Chrna7 (cholinergic receptor nicotinic alpha 7 subunit): enables, ISO
- Bsnd (barttin CLCNK type accessory subunit beta): enables, IMP PMID:12111250; IBA; IEA; ISO

Further genes annotated to more specific terms (2):
Cftr, Ano9
